EGR1 19032775 CHIPCHIP M12 HUMAN
Homo sapiens, ChEA3, literature ChIP-seq library

Content: genes bound by the factor in one published ChIP-seq study

Putative targets (251):
CPNE6, OSM, FAM216A, DMRT1, CLPS, YTHDF2, TLE4, SPC24, MAP2K1, AKAP9, SMAD1, RRAS2, CATSPERD, GBP2, SPTAN1, CD1E, DNMT3A, KCNK2, MAP4, PTPRCAP, KRT85, PSD3, CDKN1B, SLC11A1, RTN2,
GYS1, ANP32D, DCTN4, IL11RA, PSG4, CRTAM, MAX, EGFR, RGS14, TOMM22, KISS1R, HDAC9, RELT, UBE4B, ZNF345, HTN3, EGR2, STC1, TRPV5, C1GALT1, C1QB, MGARP, NOS1, CKAP2L, PGC,
ACTRT1, DYRK2, CYSLTR1, PSG9, NOSIP, BMF, SOX11, CGREF1, STAP1, KIR2DS5, C22orf46P, TTTY6B, CCKBR, STARD13, DPY19L2P2, CXCL9, TMEM98, COX20, TBCA, CRYM, CDH3, ITM2C, IL1R1, GBA2, ZNF536,
NME2, HNRNPDP1, ORC6, CDK8, TRAF6, TM9SF2, SLC6A6, BLZF1, HAS1, ZCWPW1, CASP1, CHMP4A, AGXT2, SGCD, ELF2, EMC2, OPN4, GGPS1, HECTD3, LPAR3, MTAP, PPIAP9, ZDHHC13, PENK, SLC6A12,
SLC15A1, PRKCSH, PCYT1A, MAP2, PRKX, POU4F1, KRT14, PRTN3, PSG1, SLC8A1, LIMK1, CHD1, HLX, GDF5, ATP5ME, KRTAP12-1, CMA1, HOXB6, HK1, RGS11, DYNC1I1, SPATA1, PPIH, DEGS1, MTCO2P1,
PANX3, SERPINB13, SNX25, VAMP2, PIP4K2A, PRSS23, ADAR, GSTA3, CBX4, RNF139, ETS2, TNP2, ART4, MAP3K7, BMP4, YJU2, CHRNA2, APOL4, KDSR, CNOT2, GLUL, GTPBP4, CHMP2B, CASP7, HERC5,
PINX1, LPXN, ADK, GSDMB, SLC45A2, PNMA1, IL18R1, KRT86, EN1, CRYGA, H3-3A, KHSRP, PGM2, FOSL2, PAK6, NME1, C1QTNF2, STXBP3, HADHB, MAP2K5, BBC3, RAB40A, GPR63, SLC24A1, ABCC12,
RGS3, MRPS30, EPHB1, BCL2L14, BLK, RAB5B, CCDC47, PRCP, NDUFB9, SLPI, ZNF74, HSF4, SENP1, APBA2, SLN, MYOC, KCNK3, ATP5PD, EFCAB6, LDOC1, RHAG, MMP9, SEMA3B, CTRL, ITPK1,
MCHR1, AP3S1, ISL2, TRIM39, NT5E, POLR3E, ITGA5, SLAMF7, ELOF1, CAMK1G, MAP7, ZNF565, CLDN3, KIR2DL2, OR2W1, IFITM2, ETNK2, SORD, NFIX, GDAP1, CCDC28B, NFIC, ZNF207, CLDN1, GLI2,
PTPN13, CAMSAP1, ASCL1, CYP4F11, TRIM45, SLC18A1, LRP2, IL15, HSD17B2, PTPRO, CITED4, SAMD1, KRT16, GMPS, ACADVL, FAH, NPBWR1, IVNS1ABP, HOXA2, ZDHHC9, CSF3, TAF6, CD40LG, MVP, ERAP1,
TTLL3
